Gene set: endosome organization (GO:0007032)
Species: Caenorhabditis elegans
Database: WormEnrichr library GO Biological Process AutoRIF Predicted zscore
Set type: genes predicted for the term from their co-expression with genes already linked to it

Genes (200):
pod-1, R04D3.3, K09E3.7, C36B1.11, scav-2, tag-340, efr-3, F48A11.4, wee-1.3, Y59A8B.21, mcu-1, C27C12.3, zyg-11, cpn-1, pitr-1, rml-1, spr-2, perm-5, cyb-2.2, trcs-1, puf-5, suco-1, M106.2, puf-6, sqv-7,
pho-5, wip-1, ubxn-6, Y50D7A.8, phac-1, W06B4.1, edc-3, btbd-10, sumv-1, pgap-1, dhs-1, F26F2.7, acs-4, mre-11, cey-2, gld-1, alg-5, F46B6.5, lip-1, hxk-1, ikke-1, rimb-1, sahd-1, unc-11, eif-2A,
odr-8, T28B11.1, cdk-12, acl-4, ooc-3, pde-3, F53F8.5, tbc-8, acs-19, F45F2.10, C32D5.11, F55A11.7, nhr-6, pkc-1, T23B12.6, tat-1, ppm-1.A, lst-4, sel-5, D2096.12, gldi-2, mstr-1, gld-3, puf-11, ZK688.5,
set-17, lat-1, Y87G2A.13, aka-1, mtm-6, ipla-2, uba-1, fbxa-170, dgk-4, Y49G5B.1, hst-1, kin-4, mex-5, F53C11.5, F23D12.2, egg-3, vps-32.1, W06D11.1, daz-1, dab-1, imp-3, pup-2, oops-1, unc-57, scrm-1,
lem-3, cdc-7, cyb-2.1, F55A12.5, T19B4.5, maco-1, vacl-14, gei-17, nte-1, skn-1, hrdl-1, F18A1.7, Y41E3.7, dagl-2, T09F3.2, hum-1, spn-4, puf-8, wdr-4, tbx-36, mex-1, cmt-1, cyld-1, ima-2, plin-1,
dkf-2, bath-44, Y43E12A.3, lin-45, K07H8.2, slc-25A51, gras-1, M04F3.5, allo-1, egg-1, memi-3, marc-3, wdr-5.3, let-92, C03H5.6, B0261.7, C50B6.3, C01F1.6, C01B10.9, ire-1, cpna-3, itsn-1, cpg-1, cbd-1, ZK524.4,
mogs-1, ubc-21, unc-108, ptc-1, oma-2, cey-3, usip-1, usp28, slfl-5, F56C9.10, ifet-1, xrep-4, egg-2, sms-1, ced-7, perm-2, ufd-3, F33G12.3, mex-6, pygl-1, C39D10.7, rskn-1, nfx-1, car-1, dnj-5,
C04B4.2, gldi-5, mel-26, ida-1, mesp-1, abi-1, usp-4, zif-1, ape-1, gln-5, ZK973.1, ima-1, puf-3, bath-40, C50E3.5, F43D2.2, lin-41, cgh-1, pos-1, meg-1, R05H10.3, lmd-3, sqv-5, trp-2, sqv-1
